Facial dysmorphism-developmental delay-behavioral abnormalities syndrome due to 10p11.21p12.31 microdeletion ORPHA:284169
Homo sapiens, Enrichr library Orphanet Augmented 2021

Set type: genes associated with a disease
Resource: http://www.orphadata.org/

Genes (101):
- RSRC2 (arginine and serine rich coiled-coil 2)
- ARFGEF1 (ARF guanine nucleotide exchange factor 1)
- ZBTB44 (zinc finger and BTB domain containing 44)
- ZMYM2 (zinc finger MYM-type containing 2)
- PNISR (PNN interacting serine and arginine rich protein)
- KMT2E (lysine methyltransferase 2E (inactive))
- FOXJ3 (forkhead box J3)
- EPC1 (enhancer of polycomb 1)
- RBM39 (RNA binding motif protein 39)
- YTHDC1 (YTH N6-methyladenosine RNA binding protein C1)
- ARID4B (AT-rich interaction domain 4B)
- WDR26 (WD repeat domain 26)
- RBM26 (RNA binding motif protein 26)
- EPC2 (enhancer of polycomb 2)
- GPATCH8 (G-patch domain containing 8)
- PRRC2C (proline rich coiled-coil 2C)
- FBXO11 (F-box protein 11)
- SCAF11 (SR-related CTD associated factor 11)
- SP3 (Sp3 transcription factor)
- PIKFYVE (phosphoinositide kinase, FYVE-type zinc finger containing)
- GPBP1 (GC-rich promoter binding protein 1)
- NUFIP2 (nuclear FMR1 interacting protein 2)
- KMT2A (lysine methyltransferase 2A)
- SON (SON DNA and RNA binding protein)
- PPP4R3A (protein phosphatase 4 regulatory subunit 3A)
- PHIP (PHIP subunit of CUL4-Ring ligase complex)
- PPP1R12A (protein phosphatase 1 regulatory subunit 12A)
- PAPOLA (poly(A) polymerase alpha)
- CEP350 (centrosomal protein 350)
- NIPBL (NIPBL cohesin loading factor)
- CCNT2 (cyclin T2)
- NR2C2 (nuclear receptor subfamily 2 group C member 2)
- ZNF33A (zinc finger protein 33A)
- ZFC3H1 (zinc finger C3H1-type containing)
- SETX (senataxin)
- UPF2 (UPF2 regulator of nonsense mediated mRNA decay)
- WAC (WW domain containing adaptor with coiled-coil)
- MED13L (mediator complex subunit 13L)
- EMSY (EMSY transcriptional repressor, BRCA2 interacting)
- BRAF (B-Raf proto-oncogene, serine/threonine kinase)
- SMCHD1 (structural maintenance of chromosomes flexible hinge domain containing 1)
- PDS5B (PDS5 cohesin associated factor B)
- SEC24B (SEC24 homolog B, COPII component)
- MED13 (mediator complex subunit 13)
- TASOR (transcription activation suppressor)
- DYRK1A (dual specificity tyrosine phosphorylation regulated kinase 1A)
- KAT6A (lysine acetyltransferase 6A)
- PRP4K (pre-mRNA processing factor kinase PRP4K)
- WAPL (WAPL cohesin release factor)
- USP34 (ubiquitin specific peptidase 34)
- TLK2 (tousled like kinase 2)
- SLTM (SAFB like transcription modulator)
- RICTOR (RPTOR independent companion of MTOR complex 2)
- SMG1 (SMG1 nonsense mediated mRNA decay associated PI3K related kinase)
- RBBP6 (RB binding protein 6, ubiquitin ligase)
- ZNF292 (zinc finger protein 292)
- BTAF1 (B-TFIID TATA-box binding protein associated factor 1)
- BCLAF1 (BCL2 associated transcription factor 1)
- HIPK1 (homeodomain interacting protein kinase 1)
- DMTF1 (cyclin D binding myb like transcription factor 1)
- BICRAL (BICRA like chromatin remodeling complex associated protein)
- ARID4A (AT-rich interaction domain 4A)
- MLLT10 (MLLT10 histone lysine methyltransferase DOT1L cofactor)
- BPTF (bromodomain PHD finger transcription factor)
- MYSM1 (Myb like, SWIRM and MPN domains 1)
- UBXN7 (UBX domain protein 7)
- CEP120 (centrosomal protein 120)
- USP7 (ubiquitin specific peptidase 7)
- PHC3 (polyhomeotic homolog 3)
- PUM2 (pumilio RNA binding family member 2)
- FNBP4 (formin binding protein 4)
- RNF38 (ring finger protein 38)
- SENP6 (SUMO specific peptidase 6)
- DDX6 (DEAD-box helicase 6)
- ANKHD1 (ankyrin repeat and KH domain containing 1)
- ELF2 (E74 like ETS transcription factor 2)
- NAA16 (N-alpha-acetyltransferase 16, NatA auxiliary subunit)
- RSBN1 (round spermatid basic protein 1)
- ROCK1 (Rho associated coiled-coil containing protein kinase 1)
- ATXN7 (ataxin 7)
- PPP4R3B (protein phosphatase 4 regulatory subunit 3B)
- PCF11 (PCF11 cleavage and polyadenylation factor subunit)
- BRD10 (bromodomain containing 10)
- BOD1L1 (biorientation of chromosomes in cell division 1 like 1)
- TAB2 (TGF-beta activated kinase 1 (MAP3K7) binding protein 2)
- SCAF8 (SR-related CTD associated factor 8)
- ZC3H11A (zinc finger CCCH-type containing 11A)
- PDS5A (PDS5 cohesin associated factor A)
- ATF7IP (activating transcription factor 7 interacting protein)
- PHF3 (PHD finger protein 3)
- RBM25 (RNA binding motif protein 25)
- RLF (RLF zinc finger)
- TPR (translocated promoter region, nuclear basket protein)
- HELZ (helicase with zinc finger)
- KANSL1 (KAT8 regulatory NSL complex subunit 1)
- RBM33 (RNA binding motif protein 33)
- WNK1 (WNK lysine deficient protein kinase 1)
- ARIH1 (ariadne RBR E3 ubiquitin protein ligase 1)
- CDK13 (cyclin dependent kinase 13)
- CHD2 (chromodomain helicase DNA binding protein 2)
- TRIM33 (tripartite motif containing 33)
